Organism: Homo sapiens
Source: DSigDB
Evidence: text mining of abstracts

Genes named with it (8):
- TPCN2 (two pore segment channel 2): PMID 21173144, 23776607, 20495006, 20880839, 23836916, 21610076
- ATP8A2 (ATPase phospholipid transporting 8A2): PMID 24277557, 23394946, 20876534, 21517775, 24882212
- SLC25A20 (solute carrier family 25 member 20): PMID 24439527, 25020545, 25020785, 25020802, 23520759, 23774281
- INS (insulin): PMID 21387169, 20217501, 23177620, 21786193, 22627736, 20056832
- RYR1 (ryanodine receptor 1): PMID 20880839, 23564460, 20720007, 22822066, 20018950, 22534131
- PGAP1 (post-GPI attachment to proteins inositol deacylase 1): PMID 22822066, 22020217, 20200208, 21387169, 20870729, 22142305
- TPCN1 (two pore segment channel 1): PMID 21173144, 22500018, 22117075, 20018950, 20346675, 23063126
- DDR2 (discoidin domain receptor tyrosine kinase 2): PMID 20539775, 22117075, 23177477, 23063126, 20547763, 24158390

Compound: Deamido NAD
